# METOLAZONE

Organism: Homo sapiens
Source: Probes & Drugs

Targets (5):
- HPGD (15-hydroxyprostaglandin dehydrogenase): biochemical pActivity 4.5
- BLM (BLM RecQ like helicase): biochemical pActivity 8.0
- ALDH1A1 (aldehyde dehydrogenase 1 family member A1): biochemical pActivity 4.4
- KDM4E (lysine demethylase 4E): biochemical pActivity 4.55
- LMNA (lamin A/C): biochemical pActivity 5.2
